IKZF1 (IKAROS family zinc finger 1) (part 8 of 8)
Homo sapiens, GTRD 20.06

Method: at least one ChIP-seq meta-cluster of the factor in the promoter, -1000 to +100 bp from the transcription start site

Bound genes, continued:
SRD5A3-AS1, SREBF1, SREBF2, SREK1, SREK1IP1, SRF, SRFBP1, SRGAP1, SRGAP2, SRGAP2B, SRGAP2C, SRGAP3, SRGN, SRI, SRP14, SRP14-DT, SRP14P2, SRP19, SRP54, SRP68, SRP72, SRPK1, SRPK2, SRPK3, SRPRA,
SRPX2, SRR, SRRD, SRRM1, SRRM2, SRRM2-AS1, SRRM3, SRRM5, SRRT, SRSF1, SRSF10, SRSF11, SRSF2, SRSF3, SRSF4, SRSF5, SRSF7, SRSF8, SRSF9, SRXN1, SS18, SS18L2, SSB, SSBP1, SSBP2,
SSBP3, SSBP4, SSC4D, SSC5D, SSH1, SSH2, SSH3, SSMEM1, SSPN, SSPOP, SSR1, SSR2, SSR3, SSR4, SSR4P1, SSRP1, SSTR2, SSTR3, SSTR5, SSTR5-AS1, SSU72, SSU72-AS1, SSUH2, SSX2IP, SSX3,
SSX5, ST13, ST13P17, ST14, ST18, ST3GAL1, ST3GAL2, ST3GAL3, ST3GAL4, ST3GAL5, ST3GAL6, ST6GAL1, ST6GALNAC2, ST6GALNAC3, ST6GALNAC4, ST6GALNAC5, ST6GALNAC6, ST6GALNAC6-1, ST7-AS1, ST7-OT4, ST7L, ST8SIA1, ST8SIA2, ST8SIA4, ST8SIA5,
ST8SIA6, ST8SIA6-AS1, STAB1, STAC3, STAG1, STAG1-DT, STAG2, STAG3, STAG3L3, STAG3L4, STAG3L5P, STAM, STAM-DT, STAM2, STAMBP, STAMBPL1, STAP1, STAP2, STAR, STARD10, STARD13, STARD3, STARD3NL, STARD4, STARD4-AS1,
STARD5, STARD6, STARD7, STARD8, STARD9, STAT1, STAT2, STAT3, STAT4, STAT4-AS1, STAT5A, STAT5B, STAT6, STAU1, STAU2, STBD1, STC2, STEAP1, STEAP1B-AS1, STEAP2, STEAP2-AS1, STEAP3, STEEP1, STIL, STIM1,
STIM2, STIM2-AS1, STIMATE, STIMATE-MUSTN1, STING1, STIP1, STK10, STK11IP, STK17A, STK17B, STK24, STK25, STK26, STK3, STK32B, STK32C, STK33, STK35, STK36, STK38, STK38L, STK4, STK4-DT, STK40, STKLD1,
STMN3, STMP1, STN1, STOM, STOML1, STOML2, STON1, STON2, STOX1, STPG1, STPG2, STPG3, STPG3-AS1, STPG4, STRA6, STRADA, STRADB, STRIP1, STRIP2, STRN, STRN3, STRN4, STT3A, STT3A-AS1, STT3B,
STUB1, STUB1-DT, STUM, STX10, STX11, STX12, STX16, STX16-NPEPL1, STX17, STX18, STX18-AS1, STX18-IT1, STX1A, STX1B, STX2, STX3, STX4, STX5, STX5-DT, STX6, STX7, STX8, STXBP1, STXBP2, STXBP3,
STXBP4, STXBP5, STXBP5-AS1, STYK1, STYX, STYXL1, SUB1, SUCLA2, SUCLA2-AS1, SUCLG1, SUCLG2, SUCLG2-DT, SUCNR1, SUCO, SUDS3, SUGCT, SUGCT-AS1, SUGP1, SUGP2, SUGT1, SUGT1-DT, SUGT1P1, SUGT1P3, SUGT1P4-STRA6LP, SUGT1P4-STRA6LP-CCDC180,
SULF1, SULF2, SULT1A1, SULT1A2, SULT2B1, SULT6B1, SUMF2, SUMO1, SUMO2, SUMO2P15, SUMO3, SUN1, SUN2, SUN3, SUOX, SUPT16H, SUPT20H, SUPT3H, SUPT4H1, SUPT5H, SUPT6H, SUPT7L, SUPV3L1, SURF4, SUSD1,
SUSD3, SUSD4, SUV39H1, SUV39H2, SUZ12, SV2A, SV2B, SVBP, SVIL, SVIL-AS1, SVIP, SVOP, SWAP70, SWT1, SYAP1, SYBU, SYCE2, SYCE3, SYCN, SYCP2, SYCP2L, SYDE1, SYDE2, SYF2, SYK,
SYMPK, SYN1, SYNC, SYNCRIP, SYNDIG1, SYNE1, SYNE2, SYNE3, SYNE3-AS1, SYNGAP1, SYNGR1, SYNGR2, SYNGR3, SYNGR4, SYNJ1, SYNJ2BP, SYNJ2BP-COX16, SYNM, SYNPO, SYNPO2, SYNPO2L, SYNPR, SYNRG, SYP, SYPL1,
SYPL1P2, SYS1, SYS1-DBNDD2, SYT1, SYT11, SYT12, SYT14, SYT17, SYT3, SYT4, SYT5, SYT7, SYT8, SYT9-AS1, SYTL1, SYTL3, SYTL4, SYVN1, SZRD1, SZT2, TAB1, TAB2, TAB2-AS1, TAB3, TAC4,
TACC1, TACC2, TACC3, TACO1, TACR1, TACR2, TACSTD2, TADA1, TADA2A, TADA2B, TADA3, TAF1, TAF10, TAF11, TAF12, TAF13, TAF15, TAF1A, TAF1A-AS1, TAF1B, TAF1C, TAF1D, TAF2, TAF4, TAF4B,
TAF5, TAF5L, TAF6, TAF6L, TAF7, TAF8, TAF9, TAF9B, TAFA2, TAFA4, TAFAZZIN, TAGAP, TAGAP-AS1, TAGLN2, TAL1, TALDO1, TAMALIN, TAMM41, TANC1, TANC2, TANGO2, TANGO6, TANK, TAOK1, TAOK2,
TAOK3, TAP1, TAP2, TAPBP, TAPBPL, TAPT1, TAPT1-AS1, TARBP1, TARBP2, TARDBP, TARS1, TARS2, TARS3, TAS1R1, TASL, TASOR2, TAT-AS1, TATDN1, TATDN2, TATDN3, TAX1BP1, TAX1BP1-AS1, TAX1BP3, TBATA, TBC1D1,
TBC1D10A, TBC1D10B, TBC1D10C, TBC1D12, TBC1D13, TBC1D14, TBC1D15, TBC1D16, TBC1D17, TBC1D19, TBC1D2, TBC1D20, TBC1D22A, TBC1D22B, TBC1D23, TBC1D24, TBC1D25, TBC1D2B, TBC1D30, TBC1D31, TBC1D4, TBC1D5, TBC1D8, TBC1D8-AS1, TBC1D8B,
TBC1D9, TBC1D9B, TBCA, TBCB, TBCC, TBCCD1, TBCD, TBCEL, TBCK, TBILA, TBK1, TBKBP1, TBL1X, TBL1XR1, TBL2, TBL3, TBP, TBPL1, TBX1, TBX10, TBX15, TBX18, TBX19, TBX3, TBX6,
TBXA2R, TCAF1, TCAIM, TCEA1, TCEA2, TCEA3, TCEAL8, TCEAL9, TCEAL9P1, TCEANC, TCEANC2, TCERG1, TCF12, TCF19, TCF23, TCF24, TCF25, TCF3, TCF4, TCF7, TCF7L1, TCF7L2, TCFL5, TCHP, TCIRG1,
TCL1B, TCN1, TCN2, TCOF1, TCP1, TCP11, TCP11L1, TCP11L2, TCTA, TCTN1, TCTN3, TDG, TDO2, TDP1, TDP2, TDRD10, TDRD12, TDRD3, TDRD7, TDRKH, TDRKH-AS1, TEAD1, TEAD2, TEAD4, TEC,
TECPR1, TECPR2, TECR, TEDC1, TEDC2, TEDC2-AS1, TEF, TEFM, TEK, TEKT3, TEKT5, TELO2, Telomerase-vert, TEMN3-AS1, TEN1, TEN1-CDK3, TENM4, TENT2, TENT4A, TENT5A, TENT5B, TENT5C, TENT5C-DT, TEP1, TEPSIN,
TERC, TERF1, TERF2, TERLR1, TERT, TES, TESC, TESK1, TESK2, TESMIN, TESPA1, TET1, TET2, TET3, TEX10, TEX14, TEX14BP, TEX19, TEX22, TEX261, TEX264, TEX38, TEX41, TEX55, TEX9,
TF, TFAM, TFAP2A, TFAP2C, TFAP2E-AS1, TFAP4, TFB1M, TFB2M, TFCP2, TFDP1, TFDP2, TFE3, TFEB, TFEC, TFF1, TFF3, TFG, TFIP11, TFIP11-DT, TFPI, TFPT, TFR2, TG, TGDS, TGFA,
TGFA-IT1, TGFB1, TGFB1I1, TGFB2, TGFB3, TGFBI, TGFBR1, TGFBR2, TGFBR3, TGFBRAP1, TGIF1, TGIF2, TGILR, TGM2, TGM5, TGM7, TGOLN2, TGS1, TH2LCRR, THADA, THAP1, THAP10, THAP11, THAP12, THAP2,
THAP3, THAP4, THAP5, THAP6, THAP7, THAP7-AS1, THAP8, THAP9, THAP9-AS1, THBS1, THBS3, THBS3-AS1, THBS4, THBS4-AS1, THEM4, THEM6, THEMIS, THEMIS2, THG1L, THNSL1, THNSL2, THOC1, THOC2, THOC3, THOC5,
THOC7, THOP1, THPO, THRA, THRAP3, THSD1, THTPA, THUMPD1, THUMPD2, THUMPD3, THUMPD3-AS1, THY1, TIA1, TIAL1, TIALD, TIAM1, TICAM1, TICAM2, TICRR, TIE1, TIFA, TIFAB, TIGAR, TIGD1, TIGD2,
TIGD3, TIGD4, TIGD5, TIGD6, TIGD7, TIGIT, TIMELESS, TIMM10, TIMM10B, TIMM13, TIMM17A, TIMM17B, TIMM21, TIMM22, TIMM23, TIMM23B, TIMM29, TIMM44, TIMM50, TIMM8B, TIMM9, TIMMDC1, TIMP1, TIMP2, TINAGL1,
TINF2, TIPARP, TIPE1, TIPE2, TIPIN, TIPRL, TIRAP-AS1, TJAP1, TJP2, TJP3, TK1, TK2, TKFC, TKT, TKTL1, TLCD1, TLCD2, TLCD3B, TLCD4, TLCD5, TLDC2, TLE1, TLE2, TLE3, TLE4,
TLE5, TLE6, TLK1, TLK2, TLL2, TLN1, TLN2, TLNRD1, TLR1, TLR10, TLR3, TLR4, TLR5, TLR6, TLR9, TLX1, TLX1NB, TLX2, TM2D1, TM2D2, TM2D3, TM4SF1, TM4SF19-AS1, TM6SF1, TM7SF2,
TM7SF3, TM9SF1, TM9SF2, TM9SF3, TM9SF4, TMA16, TMA7, TMA7B, TMBIM1, TMBIM4, TMBIM6, TMC4, TMC5, TMC5-AS1, TMC6, TMC7, TMC8, TMCC1, TMCC1-DT, TMCC2, TMCC3, TMCO1, TMCO4, TMCO6, TMED1,
TMED2, TMED3, TMED4, TMED5, TMED7, TMED7-TICAM2, TMED8, TMED9, TMEM100, TMEM101, TMEM105, TMEM106A, TMEM106B, TMEM106C, TMEM107, TMEM108, TMEM109-DT, TMEM11, TMEM11-DT, TMEM114, TMEM115, TMEM116, TMEM117, TMEM119, TMEM120A,
TMEM120B, TMEM121, TMEM121B, TMEM123, TMEM123-DT, TMEM126A, TMEM126B, TMEM127, TMEM128, TMEM129, TMEM130, TMEM131, TMEM131L, TMEM132A, TMEM134, TMEM135, TMEM138, TMEM140, TMEM141, TMEM143, TMEM144, TMEM145, TMEM147, TMEM147-AS1, TMEM14A,
TMEM14B, TMEM14B-DT, TMEM14C, TMEM150A, TMEM150B, TMEM151B, TMEM154, TMEM156, TMEM158, TMEM160, TMEM161A, TMEM161B, TMEM161B-DT, TMEM164, TMEM165, TMEM167A, TMEM167B, TMEM167B-DT, TMEM168, TMEM170A, TMEM170B, TMEM171, TMEM177, TMEM179B, TMEM18,
TMEM18-DT, TMEM181, TMEM182, TMEM183A, TMEM184A, TMEM184B, TMEM184C, TMEM185A, TMEM185B, TMEM186, TMEM187, TMEM190, TMEM191A, TMEM191B, TMEM192, TMEM198, TMEM198B, TMEM200A, TMEM201, TMEM204, TMEM205, TMEM208, TMEM209, TMEM210, TMEM212,
TMEM214, TMEM216, TMEM217, TMEM219, TMEM220, TMEM221, TMEM222, TMEM229B, TMEM230, TMEM231, TMEM232, TMEM234, TMEM235, TMEM237, TMEM238, TMEM242, TMEM243, TMEM245, TMEM248, TMEM25, TMEM250, TMEM252, TMEM253, TMEM255B, TMEM256,
TMEM258, TMEM259, TMEM260, TMEM263, TMEM263-DT, TMEM265, TMEM266, TMEM266-AS1, TMEM267, TMEM268, TMEM272, TMEM273, TMEM274P, TMEM277P, TMEM30A-DT, TMEM30CP, TMEM33, TMEM35B, TMEM37, TMEM39A, TMEM39B, TMEM40, TMEM41A, TMEM41B, TMEM42,
TMEM43, TMEM44, TMEM45A, TMEM50A, TMEM50B, TMEM51, TMEM51-AS1, TMEM52, TMEM54, TMEM59, TMEM60, TMEM62, TMEM63A, TMEM63B, TMEM63C, TMEM64, TMEM65, TMEM67, TMEM68, TMEM69, TMEM70, TMEM72, TMEM78, TMEM79, TMEM80,
TMEM82, TMEM86A, TMEM87A, TMEM87B, TMEM8B, TMEM9, TMEM91, TMEM92, TMEM94, TMEM97, TMEM97P1, TMEM9B, TMIGD3, TMLHE, TMOD1, TMOD2, TMOD3, TMPO, TMPO-AS1, TMPOP2, TMPPE, TMPRSS11F, TMPRSS15, TMPRSS3, TMPRSS6,
TMPRSS7, TMSB10, TMSB15B, TMSB4X, TMSB4XP4, TMT1A, TMT1B, TMTC1, TMTC2, TMTC3, TMTC4, TMUB1, TMUB2, TMX1, TMX3, TMX4, TNC, TNF, TNFAIP1, TNFAIP2, TNFAIP3, TNFAIP8, TNFRSF10A, TNFRSF10A-DT, TNFRSF10B,
TNFRSF10B-AS1, TNFRSF10C, TNFRSF10D, TNFRSF11A, TNFRSF11B, TNFRSF13B, TNFRSF13C, TNFRSF14, TNFRSF17, TNFRSF18, TNFRSF19, TNFRSF1A, TNFRSF21, TNFRSF25, TNFRSF4, TNFRSF6B, TNFRSF8, TNFRSF9, TNFSF10, TNFSF11, TNFSF12, TNFSF12-TNFSF13, TNFSF13, TNFSF13B, TNFSF14,
TNFSF15, TNFSF4, TNFSF9, TNIK, TNIP1, TNIP2, TNIP3, TNK1, TNK2, TNKS, TNKS2, TNKS2-DT, TNNC1, TNNC2, TNNI1, TNNI2, TNNI3, TNNI3K, TNNT1, TNNT2, TNPO1, TNPO2, TNPO3, TNRC18, TNRC6A,
TNRC6B, TNRC6C, TNS1, TNS2, TNS2-AS1, TNS3, TNS4, TNXB, TOB1, TOB1-AS1, TOB2, TOE1, TOGARAM1, TOLLIP, TOLLIP-DT, TOM1, TOM1L1, TOM1L2, TOMM20, TOMM22, TOMM34, TOMM40, TOMM40L, TOMM5, TOMM6,
TOMM7, TOMM70, TONSL, TOP1, TOP1MT, TOP2A, TOP2B, TOP3A, TOP3B, TOP6BL, TOPBP1, TOPORS, TOR1A, TOR1AIP1, TOR1AIP2, TOR1B, TOR2A, TOR3A, TOR4A, TOX-DT, TOX2, TOX4, TP53, TP53BP1, TP53BP2,
TP53I11, TP53I13, TP53I3, TP53INP1, TP53INP2, TP53RK, TP53TG1, TP53TG5, TP63, TP73, TPBG, TPCN1, TPD52, TPD52L1, TPD52L2, TPGS1, TPH2, TPI1, TPI1P2, TPK1, TPM1, TPM2, TPM3, TPM3P9, TPM4,
TPMT, TPO, TPP1, TPP2, TPR, TPRA1, TPRG1, TPRG1L, TPRKB, TPRN, TPRXL, TPST1, TPST2, TPT1, TPTE2-AS1, TPX2, TRA2A, TRA2B, TRABD, TRABD2B, TRAC, TRADD, TRAF1, TRAF2, TRAF3,
TRAF3IP2, TRAF3IP2-AS1, TRAF3IP3, TRAF4, TRAF5, TRAF6, TRAIP, TRAJ10, TRAJ11, TRAJ12, TRAJ20, TRAJ21, TRAJ23, TRAJ25, TRAJ26, TRAJ27, TRAJ28, TRAJ47, TRAJ48, TRAJ49, TRAJ52, TRAJ54, TRAJ55, TRAJ56, TRAJ57,
TRAJ59, TRAJ60, TRAJ7, TRAK1, TRAK2, TRAM1, TRAM2, TRAM2-AS1, TRANK1, TRAP1, TRAPPC10, TRAPPC11, TRAPPC12, TRAPPC14, TRAPPC2, TRAPPC2B, TRAPPC2L, TRAPPC3, TRAPPC3L, TRAPPC5, TRAPPC6A, TRAPPC6B, TRAPPC8, TRAPPC9, TRAT1,
TRAV26-1, TRAV5, TRBJ1-4, TRBJ1-5, TRBJ1-6, TRBJ2-1, TRBJ2-2, TRBV12-2, TRBV12-5, TRBV13, TRBV16, TRBV27, TRBV29-1, TRBV3-1, TRBV30, TRBV5-1, TRBV6-1, TRBV7-9, TRBV8-1, TRBVB, TRCG1P, TRCR1, TRD-AS1, TRDD2, TRDD3,
TRDJ1, TRDMT1, TRDV2, TREML1, TREML2, TREML4, TRERF1, TREX1, TREX2, TRG-AS1, TRGC1, TRGC2, TRGJP1, TRGJP2, TRGV1, TRGV2, TRGV3, TRGV4, TRGV5, TRGV5P, TRGV7, TRGV8, TRGV9, TRGVB, TRIAP1,
TRIB1, TRIB2, TRIB3, TRIM11, TRIM11-AS1, TRIM13, TRIM14, TRIM15, TRIM16, TRIM2, TRIM21, TRIM22, TRIM24, TRIM25, TRIM26, TRIM27, TRIM28, TRIM3, TRIM31, TRIM33, TRIM34, TRIM35, TRIM36, TRIM37, TRIM38,
TRIM39, TRIM4, TRIM40, TRIM41, TRIM44, TRIM45, TRIM46, TRIM47, TRIM5, TRIM52, TRIM56, TRIM58, TRIM59, TRIM59-IFT80, TRIM6, TRIM6-TRIM34, TRIM62, TRIM65, TRIM68, TRIM69, TRIM7, TRIM71, TRIM8, TRIM9, TRIML2,
TRIO, TRIOBP, TRIP10, TRIP11, TRIP12, TRIP13, TRIP4, TRIP6, TRIQK, TRIR, TRIT1, TRMO, TRMT1, TRMT10A, TRMT10B, TRMT10C, TRMT11, TRMT112, TRMT13, TRMT1L, TRMT44, TRMT5, TRMT6, TRMT61A, TRMT61B,
TRMT9B, TRMU, TRNAU1AP, TRPC4, TRPC4AP, TRPC6P10, TRPC6P5, TRPM1, TRPM2, TRPM4, TRPM7, TRPM8, TRPS1, TRPT1, TRPV2, TRPV3, TRUB1, TRUB2, TSACC, TSC1, TSC2, TSC22D1, TSC22D1-AS1, TSC22D2, TSC22D3,
TSC22D4, TSEN15, TSEN2, TSEN34, TSEN54, TSFM, TSG101, TSGA10, TSHR, TSHZ1, TSHZ2, TSKU, TSKU-AS1, TSLIG1, TSLIG2, TSLIG3B, TSLIG3C, TSLP, TSN, TSNARE1, TSNAX, TSNAX-DISC1, TSNAX-DT, TSNAXIP1, TSPAN1,
TSPAN10, TSPAN12, TSPAN13, TSPAN14, TSPAN17, TSPAN19, TSPAN3, TSPAN31, TSPAN32, TSPAN33, TSPAN4, TSPAN5, TSPAN9, TSPEAR-AS1, TSPO, TSPOAP1, TSPOAP1-AS1, TSPYL1, TSPYL2, TSPYL4, TSR1, TSR2, TSR3, TSSC2, TSSC4,
TSSK3, TSSK6, TST, TSTD1, TSTD2, TSTD3, TTBK1, TTBK2, TTC1, TTC12, TTC12-DT, TTC13, TTC14, TTC14-DT, TTC17, TTC19, TTC21A, TTC21B, TTC23, TTC23L, TTC23L-AS1, TTC24, TTC27, TTC28, TTC28-AS1,
TTC29, TTC3, TTC31, TTC32, TTC33, TTC34, TTC36-AS1, TTC38, TTC39A, TTC39B, TTC39C, TTC4, TTC41P, TTC5, TTC7A, TTC7B, TTC8, TTC9, TTC9-DT, TTC9C, TTF1, TTI1, TTI2, TTK, TTL,
TTLL1, TTLL10, TTLL10-AS1, TTLL12, TTLL13, TTLL3, TTLL4, TTLL5, TTLL6, TTLL8, TTLL9, TTPAL, TTR, TTTY14, TTYH1, TTYH2, TTYH3, TUB, TUBA1A, TUBA1B, TUBA1C, TUBA3FP, TUBA3GP, TUBA4A, TUBA4B,
TUBA8, TUBAP14, TUBB, TUBB1, TUBB2A, TUBB3, TUBB4A, TUBB4B, TUBB6, TUBB8P1, TUBBP6, TUBD1, TUBG2, TUBGCP2, TUBGCP3, TUBGCP4, TUBGCP5, TUBGCP6, TUFM, TUFT1, TUG1, TULP2, TULP3, TULP4, TUSC2,
TUSC3, TUT1, TUT4, TUT7, TVP23A, TVP23B, TWF1, TWF2, TWF2-DT, TWSG1, TWSG1-DT, TXLNA, TXLNB, TXLNG, TXLNGY, TXN, TXN2, TXNDC11, TXNDC12, TXNDC15, TXNDC16, TXNDC5, TXNDC9, TXNIP, TXNL1,
TXNL4A, TXNL4B, TXNRD1, TXNRD2, TYK2, TYMP, TYMS, TYRO3, TYSND1, TYW1, TYW1B, TYW3, TYW5, TZMP1, U2AF1L4, U2AF2, U2SURP, U2SURP-AS1, U47924.1, U47924.2, U62631.1, U7, U73169.1, UACA, UAP1,
UAP1L1, UBA1, UBA5, UBA52, UBA6, UBA6-DT, UBA7, UBAC1, UBAC2, UBAC2-AS1, UBALD1, UBALD2, UBAP1, UBAP2, UBAP2L, UBASH3A, UBASH3B, UBB, UBC, UBD, UBE2A, UBE2B, UBE2C, UBE2D1, UBE2D2,
UBE2D3, UBE2D4, UBE2E1, UBE2E2, UBE2E2-DT, UBE2E3, UBE2F, UBE2F-SCLY, UBE2G1, UBE2G2, UBE2H, UBE2I, UBE2J2, UBE2K, UBE2L3, UBE2L5, UBE2L6, UBE2M, UBE2N, UBE2O, UBE2Q1, UBE2Q2, UBE2Q2P1, UBE2Q2P12, UBE2Q2P13,
UBE2Q2P6, UBE2Q2P7, UBE2QL1, UBE2R2, UBE2S, UBE2T, UBE2V1, UBE2V1P10, UBE2V1P4, UBE2V2, UBE2W, UBE2Z, UBE3A, UBE3B, UBE3C, UBE3D, UBE4A, UBE4B, UBFD1, UBIAD1, UBL3, UBL4A, UBL5, UBL7, UBL7-DT,
UBN2, UBOX5, UBOX5-AS1, UBP1, UBQLN1-AS1, UBQLN2, UBQLN4, UBR1, UBR2, UBR3, UBR4, UBR5, UBR7, UBTD1, UBTD2, UBTF, UBXN1, UBXN10, UBXN11, UBXN2A, UBXN2B, UBXN4, UBXN6, UBXN7, UBXN7-AS1,
UBXN8, UCA1, UCHL1, UCHL1-DT, UCHL3, UCHL5, UCK1, UCK2, UCKL1, UCN3, UCP2, UCP3, UEVLD, UFC1, UFD1, UFSP1, UGCG, UGDH, UGDH-AS1, UGGT1, UGGT2, UGP2, UGT1A12P, UGT2A3, UGT3A2,
UHRF1, UHRF2, UIMC1, ULBP3, ULK1, ULK3, ULK4, UMAD1, UMODL1, UMODL1-AS1, UMPS, UNC119, UNC119B, UNC13A, UNC13B, UNC13D, UNC45A, UNC50, UNC5B-AS1, UNC5D, UNC79, UNC80, UNC93B1, UNG, UNK,
UNKL, UNKL-AS1, UPB1, UPF1, UPF2, UPF3A, UPF3B, UPK1B, UPK2, UPK3B, UPP1, UPP2, UPRT, UQCC1, UQCC2, UQCC3, UQCC4, UQCC6, UQCR10, UQCR11, UQCRB, UQCRC1, UQCRC2, UQCRQ, URB1,
URB2, URGCP, URM1, UROD, UROS, USB1, USE1, USF1, USF2, USF3, USH1G, USHBP1, USO1, USP1, USP10, USP11, USP12, USP13, USP14, USP15, USP16, USP18, USP19, USP2, USP2-AS1,
USP20, USP21, USP22, USP24, USP25, USP27X, USP27X-DT, USP28, USP3, USP3-AS1, USP30, USP31, USP32, USP34, USP34-DT, USP35, USP36, USP37, USP38, USP38-DT, USP39, USP4, USP40, USP41P, USP42,
USP43, USP44, USP45, USP46, USP47, USP48, USP49, USP5, USP50, USP51, USP53, USP54, USP6NL, USP6NL-AS1, USP7, USP7-AS1, USP8, USP9X, USPL1, UST, UTP11, UTP14A, UTP15, UTP18, UTP20,
UTP23, UTP25, UTP3, UTP4, UTP6, UTRN, UTS2, UTS2B, UVRAG, UVSSA, UXS1, UXT-AS1, VAC14, VAMP1, VAMP2, VAMP4, VAMP5, VAMP7, VAMP8, VANGL1, VANGL2, VAPA, VAPB, VARS1, VARS2,
VASH1, VASH2, VASN, VASP, VAT1, Vault-3, VAV1, VAV2, VAV3, VAV3-AS1, VAX2, VBP1, VCAM1, VCF1, VCF2, VCL, VCP, VCPIP1, VCPKMT, VCX2, VDAC1, VDAC1P13, VDAC1P9, VDAC2, VDAC2P4,
VDAC3, VDR, VEGFA, VEGFB, VEGFC, VEPH1, VESTAR, VEZF1, VEZT, VGF, VGLL2, VGLL4, VHL, VIL1, VILL, VIM, VIM-AS1, VIPAS39, VIPR1, VIPR2, VIRMA, VIRMA-DT, VKORC1, VKORC1L1, VLDLR,
VLDLR-AS1, VMA12, VMA22, VMAC, VMO1, VMP1, VN1R103P, VN1R5, VNN2, VOPP1, VPREB1, VPREB3, VPS11, VPS13A, VPS13A-AS1, VPS13B, VPS13B-DT, VPS13C, VPS13D, VPS16, VPS18, VPS25, VPS26A, VPS26B, VPS26BP1,
VPS26C, VPS28, VPS29, VPS33A, VPS33B, VPS33B-DT, VPS35, VPS35L, VPS36, VPS37A, VPS37B, VPS37C, VPS37D, VPS41, VPS45, VPS4A, VPS4B, VPS50, VPS51, VPS52, VPS53, VPS54, VPS72, VPS9D1, VRK1,
VRK2, VRK3, VRTN, VSIG10, VSIG10L, VSIG4, VSTM2A, VSTM2L, VSTM4, VTA1, VTI1A, VTI1B, VTN, VTRNA1-1, VTRNA2-1, VTRNA2-2P, VWA1, VWA3A, VWA5A, VWA5B2, VWA7, VWA8, VWA8-AS1, VWC2L, VWCE,
VWDE, VWF, VXN, WAC, WAPL, WAPL-DT, WARS1, WARS1P1, WARS2, WARS2-AS1, WAS, WASF1, WASF2, WASF5P, WASH3P, WASHC2A, WASHC2C, WASHC2FP, WASHC3, WASHC4, WASHC5, WASL, WASL-DT, WBP1, WBP11,
WBP2, WBP4, WDCP, WDFY1, WDFY2, WDFY3, WDFY3-AS2, WDFY4, WDHD1, WDPCP, WDR1, WDR11, WDR11-DT, WDR12, WDR13, WDR18, WDR19, WDR20, WDR24, WDR25, WDR26, WDR27, WDR31, WDR33, WDR35,
WDR35-DT, WDR36, WDR37, WDR4, WDR41, WDR43, WDR44, WDR45, WDR45B, WDR46, WDR47, WDR48, WDR5, WDR53, WDR53P1, WDR54, WDR55, WDR59, WDR5B, WDR5B-DT, WDR6, WDR62, WDR7, WDR70, WDR72,
WDR73, WDR74, WDR75, WDR76, WDR77, WDR81, WDR82, WDR83, WDR83OS, WDR86, WDR86-AS1, WDR87, WDR89, WDR90, WDR91, WDR93, WDSUB1, WDTC1, WEE1, WEE2-AS1, WEE2P1, WFDC10A, WFDC10B, WFDC2, WFDC21P,
WFDC3, WFDC9, WFIKKN2, WHAMM, WHR1, WHRN, WHSC1L2P, WIPF1, WIPF2, WIPI1, WIPI2, WIZ, WLS, WNK1, WNK2, WNK4, WNT1, WNT10A, WNT2B, WNT4, WNT5A, WNT5A-AS1, WNT5B, WNT7A, WNT7B,
WRAP53, WRAP73, WRN, WRNIP1, WSB1, WSB2, WSCD1, WSCD2, WSPAR, WT1, WT1-AS, WTAP, WWC1, WWC2, WWC2-AS1, WWC3, WWOX, WWP1, WWP1-AS1, WWP2, WWTR1, WWTR1-AS1, XAF1, XBP1, XDH,
XIAP, XIST, XKR4, XKR6, XKR8, XKR9, XKRX, XNDC1N, XPA, XPC, XPNPEP1, XPNPEP2, XPNPEP3, XPO1, XPO4, XPO5, XPO6, XPO7, XPOT, XPOTP1, XPR1, XRCC1, XRCC2, XRCC4, XRCC5,
XRCC6, XRN1, XRN2, XRRA1, XTBD1, XXYLT1, XXYLT1-AS1, XXYLT1-AS2, XYLB, XYLT1, XYLT2, YAE1, YAE1-DT, YAF2, YAP1, YAP1-DT, YARS1, YARS2, YBEY, YBX1, YBX2, YBX3, YDJC, YEATS4, YES1,
YIF1A, YIF1B, YIPF1, YIPF2, YIPF3, YIPF4, YIPF5, YIPF6, YJU2, YJU2B, YKT6, YLPM1, YME1L1, YOD1, YPEL1, YPEL2, YPEL3, YPEL3-DT, YPEL4, YPEL5, YRDC, YTHDC1, YTHDC2, YTHDF1, YTHDF2,
YTHDF3, YWHAB, YWHAE, YWHAEP7, YWHAG, YWHAH, YWHAQ, YWHAQP7, YWHAZ, YY1, YY1AP1, Y_RNA, Z69720.1, Z82214.1, Z82244.2, Z83851.1, Z83851.2, Z93241.1, Z93930.2, Z94721.1, Z95114.4, Z97198.1, Z98749.1, Z98752.4, Z99572.1,
Z99774.1, Z99943.1, ZACN, ZAP70, ZAR1L, ZBBX, ZBED1, ZBED11, ZBED2, ZBED3, ZBED3-AS1, ZBED4, ZBED5, ZBED5-AS1, ZBED6, ZBED8, ZBED8L, ZBP1, ZBTB1, ZBTB10, ZBTB11, ZBTB11-AS1, ZBTB12, ZBTB14, ZBTB17,
ZBTB18, ZBTB20, ZBTB20-AS4, ZBTB21, ZBTB22, ZBTB24, ZBTB25, ZBTB26, ZBTB3, ZBTB32, ZBTB33, ZBTB34, ZBTB35, ZBTB37, ZBTB38, ZBTB4, ZBTB40, ZBTB41, ZBTB42, ZBTB43, ZBTB44, ZBTB44-DT, ZBTB45, ZBTB47, ZBTB49,
ZBTB5, ZBTB6, ZBTB7A, ZBTB7B, ZBTB7C, ZBTB8A, ZBTB9, ZC2HC1A, ZC2HC1C, ZC3H10, ZC3H11A, ZC3H12A, ZC3H12C, ZC3H12D, ZC3H13, ZC3H15, ZC3H18, ZC3H3, ZC3H4, ZC3H6, ZC3H7A, ZC3H7B, ZC3H8, ZC3HAV1, ZC3HC1,
ZC4H2, ZCCHC14, ZCCHC17, ZCCHC18, ZCCHC2, ZCCHC24, ZCCHC4, ZCCHC7, ZCCHC8, ZCCHC9, ZCRB1, ZCWPW1, ZCWPW2, ZDHHC1, ZDHHC12, ZDHHC13, ZDHHC14, ZDHHC16, ZDHHC17, ZDHHC18, ZDHHC19, ZDHHC1P1, ZDHHC2, ZDHHC20P1, ZDHHC21,
ZDHHC23, ZDHHC24, ZDHHC4, ZDHHC5, ZDHHC6, ZDHHC7, ZDHHC8, ZDHHC9, ZEB1, ZEB1-AS1, ZEB2, ZEB2-AS1, ZER1, ZFAND1, ZFAND2A, ZFAND2A-DT, ZFAND2B, ZFAND3, ZFAND3-DT, ZFAND4, ZFAND5, ZFAND6, ZFAS1, ZFHX2, ZFHX3,
ZFHX3-AS1, ZFHX4, ZFHX4-AS1, ZFP1, ZFP28, ZFP28-DT, ZFP3-DT, ZFP30, ZFP36, ZFP36L1, ZFP36L2, ZFP37, ZFP41, ZFP62, ZFP64, ZFP69, ZFP69B, ZFP90, ZFP91, ZFPL1, ZFPM1, ZFPM2, ZFR, ZFTA, ZFTRAF1,
ZFX, ZFX-AS1, ZFYVE1, ZFYVE16, ZFYVE19, ZFYVE21, ZFYVE26, ZFYVE27, ZFYVE28, ZFYVE9, ZGLP1, ZGPAT, ZGRF1, ZHX1, ZHX1-C8orf76, ZHX2, ZHX3, ZIC1, ZIC4, ZIK1, ZKSCAN1, ZKSCAN2, ZKSCAN2-DT, ZKSCAN3, ZKSCAN4,
ZKSCAN5, ZKSCAN8, ZMAT2, ZMAT3, ZMAT5, ZMIZ1, ZMIZ1-AS1, ZMIZ2, ZMPSTE24, ZMYM1, ZMYM2, ZMYM3, ZMYM4, ZMYM5, ZMYM6, ZMYND11, ZMYND12, ZMYND15, ZMYND19, ZMYND8, ZNF10, ZNF100, ZNF101, ZNF106, ZNF107,
ZNF112, ZNF114, ZNF12, ZNF121, ZNF124, ZNF133, ZNF136, ZNF138, ZNF14, ZNF140, ZNF142, ZNF143, ZNF143-AS1, ZNF146, ZNF148, ZNF155, ZNF16, ZNF160, ZNF165, ZNF169, ZNF17, ZNF174, ZNF175, ZNF177, ZNF18,
ZNF180, ZNF181, ZNF182, ZNF184, ZNF185, ZNF189, ZNF19, ZNF195, ZNF2, ZNF20, ZNF200, ZNF202, ZNF205, ZNF207, ZNF211, ZNF212, ZNF213, ZNF213-AS1, ZNF214, ZNF215, ZNF217, ZNF219, ZNF22, ZNF22-AS1, ZNF221,
ZNF222, ZNF223, ZNF224, ZNF225, ZNF225-AS1, ZNF226, ZNF227, ZNF23, ZNF230, ZNF230-DT, ZNF232, ZNF232-AS1, ZNF233, ZNF234, ZNF235, ZNF236, ZNF24, ZNF248, ZNF25, ZNF25-DT, ZNF250, ZNF251, ZNF252P, ZNF253, ZNF254,
ZNF256, ZNF26, ZNF260, ZNF263, ZNF264, ZNF266, ZNF268, ZNF271P, ZNF274, ZNF276, ZNF277, ZNF28, ZNF280A, ZNF280D, ZNF281, ZNF282, ZNF283, ZNF284, ZNF285, ZNF286A, ZNF286B, ZNF287, ZNF292, ZNF295-AS1, ZNF296,
ZNF3, ZNF30, ZNF300, ZNF302, ZNF304, ZNF311, ZNF317, ZNF318, ZNF319, ZNF32, ZNF320, ZNF321P, ZNF322, ZNF324, ZNF324B, ZNF326, ZNF329, ZNF331, ZNF333, ZNF334, ZNF335, ZNF337, ZNF337-AS1, ZNF33A, ZNF33B,
ZNF34, ZNF341, ZNF341-AS1, ZNF343, ZNF346, ZNF347, ZNF35, ZNF350, ZNF354A, ZNF354B, ZNF358, ZNF362, ZNF366, ZNF367, ZNF37A, ZNF37BP, ZNF383, ZNF384, ZNF385A, ZNF385C, ZNF385D-AS1, ZNF391, ZNF394, ZNF395, ZNF396,
ZNF397, ZNF398, ZNF407, ZNF407-AS1, ZNF408, ZNF41, ZNF410, ZNF414, ZNF416, ZNF417, ZNF418, ZNF419, ZNF420, ZNF423, ZNF425, ZNF428, ZNF43, ZNF430, ZNF431, ZNF432, ZNF433, ZNF433-AS1, ZNF436, ZNF436-AS1, ZNF438,
ZNF439, ZNF44, ZNF440, ZNF441, ZNF442, ZNF443, ZNF444, ZNF445, ZNF446, ZNF449, ZNF45, ZNF451, ZNF454, ZNF460, ZNF460-AS1, ZNF461, ZNF462, ZNF467, ZNF468, ZNF470, ZNF470-DT, ZNF473, ZNF473CR, ZNF474, ZNF475,
ZNF48, ZNF480, ZNF484, ZNF485, ZNF487, ZNF490, ZNF491, ZNF496, ZNF500, ZNF501, ZNF503, ZNF503-AS1, ZNF503-AS2, ZNF506, ZNF507, ZNF510, ZNF511, ZNF511-PRAP1, ZNF512, ZNF512B, ZNF513, ZNF514, ZNF516, ZNF516-AS1, ZNF517,
ZNF518A, ZNF518B, ZNF521, ZNF524, ZNF526, ZNF527, ZNF528-AS1, ZNF529, ZNF529-AS1, ZNF530, ZNF532, ZNF540, ZNF541, ZNF542P, ZNF543, ZNF544, ZNF546, ZNF547, ZNF548, ZNF549, ZNF551, ZNF552, ZNF554, ZNF555, ZNF557,
ZNF559, ZNF559-ZNF177, ZNF561, ZNF561-AS1, ZNF562, ZNF563, ZNF564, ZNF565, ZNF566, ZNF566-AS1, ZNF567, ZNF568, ZNF569, ZNF56P, ZNF570, ZNF571, ZNF572, ZNF573, ZNF574, ZNF575, ZNF576, ZNF579, ZNF580, ZNF581, ZNF582,
ZNF582-DT, ZNF583, ZNF584, ZNF585A, ZNF585B, ZNF586, ZNF587, ZNF587B, ZNF589, ZNF592, ZNF593, ZNF594, ZNF594-DT, ZNF596, ZNF597, ZNF598, ZNF599, ZNF600, ZNF605, ZNF606, ZNF606-AS1, ZNF608, ZNF609, ZNF613, ZNF614,
ZNF616, ZNF618, ZNF619, ZNF620, ZNF622, ZNF623, ZNF624, ZNF625, ZNF627, ZNF628, ZNF629, ZNF630, ZNF638, ZNF639, ZNF641, ZNF644, ZNF646, ZNF649, ZNF652, ZNF652-AS1, ZNF653, ZNF654, ZNF655, ZNF658, ZNF66,
ZNF662, ZNF664, ZNF668, ZNF669, ZNF670, ZNF670-ZNF695, ZNF671, ZNF672, ZNF674, ZNF674-AS1, ZNF675, ZNF678, ZNF680, ZNF681, ZNF682, ZNF684, ZNF687, ZNF687-AS1, ZNF688, ZNF689, ZNF69, ZNF691, ZNF691-DT, ZNF692, ZNF692-DT,
ZNF695, ZNF696, ZNF697, ZNF699, ZNF7, ZNF70, ZNF700, ZNF701, ZNF702P, ZNF703, ZNF704, ZNF705A, ZNF706, ZNF71, ZNF710, ZNF710-AS1, ZNF711, ZNF713, ZNF714, ZNF716, ZNF717, ZNF718, ZNF721, ZNF724, ZNF730,
ZNF736, ZNF738, ZNF74, ZNF740, ZNF746, ZNF747, ZNF747-DT, ZNF749, ZNF75A, ZNF75D, ZNF76, ZNF761, ZNF763, ZNF764, ZNF766, ZNF767P, ZNF768, ZNF770, ZNF771, ZNF772, ZNF773, ZNF774, ZNF775, ZNF776, ZNF778,
ZNF778-DT, ZNF780A, ZNF780B, ZNF781, ZNF782, ZNF783, ZNF784, ZNF785, ZNF786, ZNF787, ZNF789, ZNF79, ZNF790, ZNF790-AS1, ZNF791, ZNF792, ZNF799, ZNF8, ZNF8-DT, ZNF8-ERVK3-1, ZNF800, ZNF804A, ZNF805, ZNF808, ZNF81,
ZNF814, ZNF816, ZNF816-ZNF321P, ZNF821, ZNF823, ZNF827, ZNF83, ZNF830, ZNF831, ZNF833P, ZNF836, ZNF837, ZNF839, ZNF84, ZNF84-DT, ZNF841, ZNF843, ZNF844, ZNF85, ZNF850, ZNF850-DT, ZNF852, ZNF860, ZNF862, ZNF865,
ZNF875, ZNF878, ZNF888, ZNF890P, ZNF891, ZNF892, ZNF91, ZNF92, ZNF93, ZNF98, ZNFX1, ZNHIT1, ZNHIT2, ZNHIT3, ZNHIT6, ZNRD2, ZNRF1, ZNRF2, ZNRF3, ZNRF3-AS1, ZP1, ZP2, ZP3, ZPBP, ZPBP2,
ZPR1, ZRANB2, ZRANB2-DT, ZRANB3, ZSCAN10, ZSCAN12, ZSCAN16, ZSCAN16-AS1, ZSCAN18, ZSCAN2, ZSCAN20, ZSCAN22, ZSCAN23, ZSCAN25, ZSCAN26, ZSCAN29, ZSCAN30, ZSCAN31, ZSCAN32, ZSCAN5A, ZSCAN5A-AS1, ZSCAN5C, ZSCAN9, ZSWIM1, ZSWIM4,
ZSWIM5, ZSWIM6, ZSWIM7, ZSWIM8, ZSWIM9, ZUP1, ZW10, ZWILCH, ZWINT, ZXDC, ZYG11A, ZYG11B, ZYX, ZZEF1, ZZZ3
